Organism: Mus musculus
Source: TFLink, small- and large-scale evidence (part 3 of 4)

Targets, continued:
Inka1, Polr3k, Rffl, Dcaf10, Immt, Mpnd, Inka2, Zpld2, Mlst8, Etl4, Sec13, Ankrd42, Erlin2, Ilf3, Ighv8-12, Rai1, Osbpl8, Stxbp1, Rbm43, Copz2, Ralgapb, Mib1, Cldnd1, Ift80, U2surp,
Senp1, Mtfr2, Gm15446, Oplah, Bltp1, Fosl1, Tnpo2, Cdyl2, Prcp, Got1, Aimp2, Cuedc1, BC106179, Rnf123, Itgb4, Clip3, LTO1, Dcp1b, Rpl24, Itga1, Ccdc39, Nrtn, Plau, Hspe1, Slc2a9,
Stard10, Fggy, Pkd1, Smpd4, Gpatch1, Rnaset2a, H1f2, Tmem71, Slc9a4, Phf21b, Tpbg, Prkdc, Slc2a13, Rps6kb1, Insl6, Ppat, Brd10, Fastkd1, Kctd5, Cep112, Zfp61, Zfp748, Usp16, Rsl24d1, Tfrc,
Serpinb6a, Prnd, Mrpl48, Palld, Trav13n-4, Traf2, Trav6n-6, Arap2, Stard7, Atp2b2, Ptpn5, Zfp444, Napsa, Rpp21, Fancg, Zmat1, Acadm, Fam167b, Tmx4, Rad51, Setd3, Lgals2, Efcab7, Mettl6, H1f3,
Nrros, Klhdc10, Psmc3, Snrnp40, Qdpr, Trpv5, Bap1, Diaph2, Selenop, Igsf6, Nup88, Nfs1, Gcat, Jup, Gas7, Shisa6, Epdr1, Lyrm2, Glrx, Marchf7, Slc15a2, Cdc45, Marveld1, Nicn1, Bmyc,
Tspan17, Lcn6, Gtsf1, Cd69, Snapc5, Asl, Tmed4, Uggt2, Psmd7, Gm826, Dad1, Ppp5c, Ccdc184, Rasl11b, Ola1, Psme1, Mki67, Fanci, Uba52, Npm3, Usp37, E130116L18Rik, Nmi, Mis18a, Ifi30,
Pgam2, Slc6a9, Trim32, Ndufb2, Morf4l1, Eef1d, Ttc38, Psme2, Cd63, Ppp6c, Clcn5, Tinf2, Cog2, Ankrd46, Vps45, Lrp11, Cep55, Btc, Gm9949, Hmgcr, Rprm, Dyrk1b, Ndufs7, Laptm4b, Il17rc,
Ankrd22, Tubd1, Hmcn2, Ckmt1, Pde4a, Wdr75, Nrg1, Cenatac, Erap1, 6430548M08Rik, Tuft1, Samd1, Fbxw9, Wdfy1, B4galt3, Gsta4, Dact3, Mbtps1, Sass6, Vps50, P2rx3, Vrk1, Polr1a, Zfp707, Izumo1,
Ucp2, Tmem191, Troap, Ndufa3, Asph, Zfp398, Acap1, Elavl2, Spart, Psip1, Tmcc2, Xpo5, Mpst, Ift20, Btbd9, Mpv17l2, Ccrl2, Pheta1, Taf4, Dpp9, B3gnt3, Adgre5, Bmi1, Srr, Ift140,
Bloc1s4, Exoc3l4, BC051142, Zc2hc1a, Rangrf, Cftr, Taf5, Hgfac, Hycc1, Atp2c1, Batf, Bcl6, Gtf3c6, Mslnl, Iftap, Ebpl, Gm20422, Trim6, Il6, Ints3, Ticrr, Zc3h6, Mllt6, Tdrd3, Eri2,
Pex26, Eps15, Rnf111, Ash2l, Gkap1, Dpp7, Hs3st2, Casp8, Abhd17b, Ddah2, Cp, Tnks, Ppp3r1, Alkbh3, Tst, Maip1, Ubl7, Sparcl1, Drc4, Letm1, Trim62, Negr1, Itgb3bp, Sh3d19, Bivm,
Gpatch11, Tle1, Rpl11, Gm20458, Kctd21, Asns, Arsa, Zmym6, Ubxn2b, Ctsw, Cblc, Rlim, Mon1a, Oaz1, Arg1, Ciao3, Sel1l, Exoc7, Fxr1, Hipk4, Sgms2, Rplp0, Alg11, Bex3, Rad54l2,
Ajuba, Aen, Zfp449, Adck5, Slc4a1ap, Bysl, Cep85, Tcaim, Trappc2l, Kazald1, Skic2, Tmem220, Zfp628, Cox5b-ps, Hdac11, Arhgap25, Sdc1, D5Ertd579e, Ttc14, Mrpl37, Maged2, Yrdc, Ccn2, Dpep1, Gm10300,
Ftsj1, Zcchc14, Dnajc18, Pigp, Gnb1l, Prlr, Trdv2-2, Ptn, Sgpp1, Zfp667, C1qtnf1, Ube2l6, Bmper, Dbnl, Gm29427, Atp6v0e, Fars2, Ddx31, 2010315B03Rik, Hopx, Zfp958, Cd2bp2, Clk1, Gucd1, Rpl18a,
Nckipsd, Gtf2f2, Pomp, Tsnax, Casp8ap2, Ap5b1, Sema6c, Mars1, Tnfsfm13, Rab43, Ccr8, Stxbp4, Samtor, Vps28, Prickle2, Chmp4b, Smc5, Slc49a4, Myo1b, Six5, Csnk1g3, Pi16, Gigyf2, Hbq1b, Rusf1,
Igf2, Capn1, Yeats2, Zfp874a, Chmp7, Sema6d, Fgfr1, Pcx, Ablim3, Stx18, Capza1, Adck2, Knl1, Ppp1r8, Fen1, Serpinb9, Catsperg1, Ttc7, Fam78a, Lonp1, Cops4, Fam98a, Zfp94, Fam111a, Ncln,
Ints11, Rps20, Prkar2a, Fbxl2, Arhgap10, Treml6, Cops9, Naip5, Slc7a1, Canx, Lcp1, Zfp367, Kremen1, Hdc, Klc2, Cers4, Myl4, Cd300c2, Arfgap3, Slain2, Qki, Pcdh19, Xrcc1, Oxld1, Zfp729a,
Socs2, Lars1, Cd300lb, Ndufa5, Foxp2, Dnah7a, Zdhhc6, Nfe2l1, Dcaf13, Tmt1b, Uqcc1, Itga6, Phf3, Zfp385a, Eml6, Gm28047, Kcnh2, Sf3a2, Dhx15, Pias4, Pex5, Mtcp1, Sulf2, Lcn9, Ubac2,
Gper1, Tnpo3, Arl6, Depp1, Mrnip, Afmid, Plagl1, Tbc1d32, Slit1, Cops7b, Cpne7, Trim11, Chd1, Efcab12, Slc13a5, Selenoo, Il1rl2, Slc6a2, Iqck, Ddx6, Brca1, Ghdc, Ssh1, Clec4g, Rassf7,
Cidea, Rmnd5b, Bzw1, Rab10, Cryl1, Hibadh, Prorp, H2bc9, Cox20, Rab11fip3, Trabd, Qpctl, Sertad4, Gfod1, Tpd52l2, Gmppa, Rpl35, Dph1, Elf1, Ssb, Ifitm2, Trpv2, Ahsa2, Emb, Olig3,
Dck, Srcin1, Morc2a, Crlf3, Slc39a2, Tbcd, 2310022A10Rik, Aspm, Efhb, Tmem161b, Ubr7, Aldh3a1, Mthfsd, Zbtb37, Lzts1, Mad2l1bp, Mmp13, Wdfy2, Tmem141, Slc12a5, Coro1b, Tigar, Amdhd1, Trarg1, Gfus,
Epm2a, Itgal, Pcdhb14, Klc4, Gm28778, Psmg3, Actr2, Bin1, Arhgef28, Gprc5c, Kcnn4, Sin3b, Cdk20, Kifbp, Pop4, Rab8a, Inafm2, Trav6-3, Prpf4, Prkaa1, D3Ertd751e, Tatdn3, Trpc4ap, Rnf215, Nup107,
Ggnbp2, Aamp, Usp43, Qtgal, Zfp267, Zfp13, Hspa13, Pepd, Serpinf1, D630039A03Rik, Nsun6, Ndrg4, Ip6k2, Cdc42ep4, Oscp1, Tacc1, Ccr3, Mad2l1, Shoc2, Capn5, Itgb1bp1, Samd9l, Trrap, Ift46, Sack1h,
Zfp266, Sdr42e1, Cdon, Anks6, Xrcc2, Sgpl1, Zfp184, H2-T3, Abcb1b, Agpat3, Grep1, Chid1, Man2b2, Smpd2, Wfikkn2, Igf2bp2, Nploc4, Hyal2, Gm49342, Cnih3, Abca4, Xiap, Ruvbl2, Mtx3, Atp10d,
Zfp821, Mosmo, Dusp28, Whrn, Zmiz1, Pusl1, Arhgap22, Amn1, Espn, Srm, Spg11, Afap1, Parvg, Ppargc1b, Prkcd, Meig1, Rom1, Chsy1, Ankrd24, Dxo, Nlrc3, Rpf2, Mmp16, Akt3, Klf14,
Zfp229, Adar, Gcm2, Dvl1, Lancl1, Hps4, Pitrm1, Med17, Dhx8, Ino80b, Plin4, Slc25a36, Daam1, Rpl22, Armcx4, Bcl6b, P2rx4, N4bp2l2, Frs3, Lmln, Rrp15, Nwd1, Abi2, Zfp583, Phka2,
Sptbn1, Caprin1, Arhgef37, Rbm19, Uba2, Fyb1, Grwd1, Sdc2, Rgl1, Ifrd2, Dazap1, Cgrrf1, Atxn2l, Selenbp1, Epb41l4b, Pak6, Slc38a9, Oosp1, Agxt, Kcnj16, C8g, Ebna1bp2, Micall2, Tbc1d24, Map3k20,
Clcf1, Npnt, Rpl36a, Nkiras1, Sumo1, Naa30, Tbc1d1, Chchd2l2, Cdc37, Magohb, Cracr2b, Cbfa2t2, Hp, Dhrs9, Rps6ka6, Phf1, Fbxl9, Phax, Arhgap30, Grem2, Alg6, Cnnm2, Pfdn2, Mtm1, Cep120,
Lmo1, Zfp984, Hap1, Plek2, Cacnb3, Pigu, Bank1, Vps13d, Ficd, Snf8, Tnni1, Nr1d1, Gmppb, Ergic2, Ndufb6, Il17ra, Mttp, Rpl12, Tubgcp3, Wnt5a, Hfe, Slx1b, Arsg, Phlda3, Ciita,
Zfp619, Cdc42ep1, Ppan, Helq, Nabp2, Wwc2, Bckdhb, Dzip3, Vps53, Glra1, Zfp442, Ccser2, Pan2, Galc, Brat1, Eme2, Mipol1, Plekhm2, Fam133b, Map3k6, Sepsecs, G6pc3, Dap, Phactr4, Selenof,
Prdm10, Scd1, Eif3e, Tfam, Arhgef2, P3h3, Sh2d3c, Spdya, Crebl2, Stmnd1, Gimap5, Cyren, Gm5113, Arhgef18, Polr3f, C1galt1c1, Mob3b, Cited2, Osr2, Rag1, Fbln7, Larp4b, Ppp1r3f, Srp72, Ncf1,
Gm14401, Tbccd1, Rnf130, Spg21, Itih2, Prr5, Slc9a8, Wac, Pip5k1c, Zbp1, Cdh11, Lnx1, Rwdd4a, Pgap4, Pex5l, Gdpd2, Ntn5, Kcnq2, Tmem126a, Kctd20, Vcan, Ufm1, Mast3, Trnau1ap, Pla2g5,
Ccnyl1, Patj, Puf60, Rps15a, Babam1, Suco, Osbpl2, Tgoln1, Pygo2, Susd6, St6galnac3, Rpa1, Ssu72, Rps21, Cops8, Pum1, Cbx7, Ormdl2, Col6a3, Ctnnal1, Hbq1a, Ppm1h, Kif23, Apol7e, Trio,
Blm, Ube2b, Nr4a2, Pcyox1, Klrd1, Cyc1, Mta1, Rps7, Mnat1, Eif2ak2, Chpf2, Ppp2r5c, Hsd17b10, Plekhg5, Racgap1, Cimap3, Wdr86, N4bp2l1, Nans, Gatd1, Hspa4l, Thsd7a, Dpm2, Rdh11, Gm10722,
Mrps18c, Arhgap33, Polr2b, Cfap298, Psmd1, Rnps1, Asb15, Zfp407, Scrt1, Pdcd6, Ell3, Pck2, 2610021A01Rik, Midn, Bax, Cab39l, Med14, Calb1, Fbxo5, Ptrh2, Ric1, Ndufa11, Igkc, Ctla2a, Abcg2,
Gria1, Art3, Dlg1, Snd1, Klf3, Aqp11, P2ry10b, Kpna4, Ajm1, Tmem170, Arfgap2, Anapc16, Stk24, Opcml, Ebf2, Cpox, Pdf, Hnrnph3, Snrpc, Ptpn13, H2ac25, Sap30bp, Slc25a27, Nmnat1, Tbc1d2b,
Mc1r, Hpn, Ebp, Gnptab, Smg8, Dlg4, Zfp655, Exosc2, Btbd19, Shisal2a, Pcmtd2, Pabpc4, Pira13, Zfp563, Pfdn5, Lpl, Usp4, Ostf1, Tmed5, Fut2b, Slc12a6, Dnajc6, Lrrc40, Lrrc10b, Sp2,
Cert1, Socs4, Cxcl16, Zfp598, Abca6, Klf16, Tmem167b, Kcp, Pacc1, Ppia, Ccdc159, Asic5, Ednrb, Tmod3, Tbc1d8b, Slc39a9, Rnd2, Pef1, Trav5-1, Tpp2, Trex1, Bag2, Mark4, Xrn2, Herc3,
Tsc1, Zc3h13, Cacng7, Adgrd1, Crip1, Prr3, Ppp1r3e, Zfp408, Emc1, Rspry1, Trim8, Irag2, Il1rapl1, Vps26c, Zbtb26, Tac4, Sacm1l, Slc25a32, Pdk3, Crot, Msrb1, Adgrl1, Eif3i, Rasa4, Relt,
Pald1, Gria2, Osbpl1a, Otud5, Pdia4, Ints5, Kcnk13, Ecm1, Mettl4, Fance, Necab1, Sod3, Slc4a4, Lzic, Zswim8, Aldh5a1, Plin3, Fhdc1, Ccnl2, Fetub, Dnal4, Gigyf1, Tctn1, Zscan20, Vhl,
Psmd6, Nek3, Chp1, Dgka, Tzmp1, Slfn9, Galr3, Mindy2, Timm9, Golga1, Ubb, Ift172, Snai2, Ido2, Sptan1, A530064D06Rik, Iigp1, Mga, Rad9a, Dcun1d2, Retreg1, Kcnq1, Dhrs13, Avpi1, Zfp597,
Erich1, Uvrag, Atg13, Cd44, Nfkb2, Iqcc, Adgb, Spata6l, Pet100, Axin1, Tubb2b, Tgfb1i1, Hmgxb3, Stat6, Arhgap26, Acbd6, Rassf2, Becn1, Prr23a1, Prickle3, Denr, Rufy2, Abtb1, Arid5b, Ythdf1,
Nudt7, Amigo1, Lrwd1, C3, Mcm8, Sgcd, Slc35c1, Ube2j1, D430041D05Rik, F3, Camsap1, Lyz2, Zfp697, Lypla2, Tulp3, Coq2, Depdc7, Smarce1, Mx2, Slf1, Selenoi, Hmgb3, Cd83, Appl1, Zfp287,
Noc3l, Fgl2, Ggcx, Wwox, Stk32b, Efcab3, Gli2, Ctnnb1, Ivd, BC029722, Top1, 4930522L14Rik, Dctn3, Tcirg1, Etnk1, Podxl2, Golga2, Iqce, Gng2, Parp16, Mllt1, Matn2, Islr2, Ublcp1, Trp53i11,
Fndc7, Podnl1, Kcnk6, Atf7, Dgat2, B3galnt2, Bri3bp, Gnpnat1, Eml3, Ppl, Nipa2, Hacd1, Atoh8, Snurf, Zfp322a, Slc12a2, Chd4, Bcl2, Tpst2, Fgd4, Map3k14, Ildr2, Mre11a, Rsf1, Rap2c,
Nudt8, Lgalsl, Ifit2, Trim28, Kifap3, Ppp2r2c, Hpca, Det1, Shisa7, Chrm3, Ankrd40, Eaf1, Tmem74b, Tmem200b, Syt3, Bend3, Mtmr2, Serbp1, Fank1, Ryk, Rab2b, Snx1, Chrd, Cd1d2, Ccdc34,
Gtf3c2, Cnot4, Abcc1, Ddias, Trav10n, Chst10, Parp3, Trbj1-2, Glud1, Oit3, Rpl10a, Osbp2, Ifi206, St8sia5, Utp14b, Fndc1, Ccdc85c, Gskip, Magee1, Lif, Ntng2, Cav2, Ints9, Agap3, Rad9b,
Srxn1, Col10a1, Kri1, Toe1, Gstm1, Dusp3, Gpc5, Igsf10, Lcp2, Rps6ka5, Tbc1d25, H2-Eb1, Alkbh7, Ppp6r3, Urgcp, Ece2, Ppox, Optn, Pate2, Trmt61a, R3hdm1, Mcat, Hoxa1, Mark1, Ikzf4,
Zmym2, Trp53rkb, Rnf2, Il2rb, Cybc1, Mfsd8, Eif3h, Hcn4, Gm14305, Nuak2, Fkbp2, Lbhd1, Dgkq, Pcdhb5, Dync1h1, Fgf21, Sarm1, Fgf18, Nkx6-2, Snapc2, AI854703, Zc3h12a, Rer1, Mpc2, Ier3,
Wnt9a, Orm3, Tnfrsf1a, Dennd1a, Cxxc4, Nsd3, Rbm3, Tnfsf13b, Igf2bp1, Fbxo34, Cr1l, Dab2, Cct8, Acadsb, Mcmbp, Gpatch3, Yipf1, Hoxa7, Samd14, Faap100, Cdh22, Mafb, Uhrf2, Nmt1, Catsper2,
Ptges3l, Acsf2, Vkorc1l1, Apip, Inpp5f, Ccne1, A730049H05Rik, Ngdn, Yars1, Atcay, Stard8, Cryba4, Ccdc3, Edrf1, Rhbdf2, Syvn1, Polr3e, Gm5431, Zfp560, Noa1, Zfp383, Swsap1, Hnrnpul2, Lrrc78, Pde1a,
Rbm41, Katnal2, Flrt2, Zfp87, Rfx2, Herc1, Gja1, Prkce, Ap1m1, Cmtm4, 4933406P04Rik, Ephb6, Dusp8, Dsn1, Mavs, Gm26620, Kctd2, Ceacam2, Tmem140, Alms1, Cfap46, Lca5l, Klhdc2, Atat1, Polrmt,
Armcx3, Tmem154, Mbd5, Inha, Cimap2, Mrpl51, Ippk, Tnfrsf26, Atp5mc2, Or12j3, Mettl9, Ssbp2, Tubb5, Retsat, Smpd1, Pdgfrl, Rbmx2, Tmsb4x, Trp53bp1, Slc29a1, Slfn8, Tle3, Mtss2, Nudt1, Chchd4,
Lcmt2, Nop10, D930048N14Rik, Abhd10, Mgat2, Hus1, Prkcb, Zfp1007, Ube2e1, Rps11, Cnep1r1, Ccdc32, Ren1, Lrp2bp, Lrrn3, Erfe, Zfp808, Ipp, Alad, Ufc1, Def6, Wdr36, Nab1, Marchf5, Acbd3,
Letm2, Kansl1l, Ppp1cc, Zfp386, Suclg1, Txnrd2, Mob2, Shq1, Kntc1, Scn1a, Prkci, Sync, Glcci1, Phldb1, Nfatc2ip, Usb1, Nol10, Tdp1, Rhbdd3, Tsku, Itga2b, Pigz, Ppp1r1a, Grik4, Dclre1c,
Cadps, Stradb, Gm10719, Cntd1, Tlnrd1, Actr3, Trf, Efhd1, Mcts1, Grpel1, Spon2, Iqcg, Galns, Gtf2e1, Tbl3, Atp5mc1, Cacng2, Ago2, Med1, Neurod4, Cdc42bpb, Rps3a1, Stk38, Yju2b, Ttll1,
Leprotl1, Bltp3a, Polk, Smc3, Tmem229b, H2-DMb2, Inhbc, Pask, Plscr1, Cep192, Tal1, Slc9a7, Tppp, Isyna1, Rnf10, Morc3, Btbd8, Tep1, Il1a, Llgl1, Orai1, Arpp19, Hist1h2ap, Aldh1b1, Etv1,
Zc3h7b, Tle6, Lyn, Aldh9a1, Rnf24, Setdb2, 9130230L23Rik, Dzip1, Gm21985, Rbm34, Pign, Ncbp1, Ap4m1, Nckap1l, Lgi4, Tmx2, Fndc11, Trappc14, Nrbp1, Gab2, Sfxn2, Nupr1, Ociad1, Sh3rf3, Ptger2,
Derl1, Ifit1bl1, Mvd, Src, Uqcr11, Zfp369, Sf3b3, Clcn7, Ndufv1, Rnf31, Jak2, Ccn1, Lrp8, Stk36, Rgs16, Pot1b, Lmbrd1, Frg2f1, Scn2b, Polr2i, Supt4a, Zfp704, Mob4, Evc2, Intu,
Lonrf1, Dtwd2, Wls, Taf3, Fntb, Ankrd44, Oga, Rflna, Gapdh, Nrip1, Pou2f1, Tcte2, Mzt2, Cfap221, Map1s, Shisa8, Ephx4, Parp9, Pals2, Zfand6, Tomm6, Fhl2, Vwc2l, Nqo1, Vmp1,
Hsf2, Gphr, Gpc6, Trbv2, Arvcf, Trappc4, Zfp579, Tbc1d22a, Zfp689, Niban2, Mrps11, Cul4b, Brd1, Trim30b, Sfxn1, Nrde2, Clic4, Map7d1, Sting1, Onecut3, Atp5mk, Tax1bp1, Stag3, Larp4, Qsox2,
Ndufaf5, Ablim2, Nkd2, Tsen54, Mrps9, Ppm1g, Eny2, Zfp799, Vps36, Marcksl1, Sumo3, Eid1, Mpg, Htr1b, Peli3, Tmed10, Ada, Etf1, Abat, Pstk, Axin2, Hic1, Rnf121, Ercc6, Gpr108,
Aim2, Wnk2, Rtkn, Zbtb4, Carf, Cerkl, Ndst3, Dusp6, Tango6, Camk2g, Arl10, Gm3604, Ubox5, Zfand2a, Rps10, Hoatz, Ccdc30, Dnmt1, Neurl3, Usp2, Pou2af1, Cmc4, Gm12258, Mapk15, Galntl5,
Lrrfip1, Rpl8, Speg, Atp5pd, Ap3m1, Nradd, Plat, Rab3d, Nrgn, Rmnd1, Jade2, Tmem259, Lrrc49, Gm28053, Cox4i1, H2-Aa, Klra1, Mylk, Unc5a, Txlna, Msl1, Sat1, Papola, Epor, Krt86,
Pkn2, Shfl, Cstf2t, Eif2s3y, Cept1, Dhodh, Tmpo, Sinhcaf, Rabgap1l, Klhl42, Ssr1, Polr1e, Ophn1, Adrm1, Dnajb4, Xpa, Eif2ak4, Caprin2, Ppp2r5e, Tiprl, Pdia5, Cd22, Mthfd2l, Smim20, Sema4f,
Mtap, Ercc3, Ptdss1, Atp6v1a, Hook1, Cpne9, Nup42, Isg15, Stim1, Xirp1, Atp8a1, Gm14548, Wrap73, Rab40b, Id4, Cdk14, Ktn1, Cog6, Sdc3, Ppp1r11, Dlg3, Gm21969, Faxc, Chmp6, Trav17,
Ppard, Nkap, Septin2, Nsdhl, Phf12, Urod, Card6, Chac1, Gm5468, Ehbp1, Arf6, M6pr, Atosa, Ank3, Dync1li1, E2f6, Armc6, Itgam, Trip6, Ranbp10, Bcl7c, Nufip2, Kif1b, Nectin1, Angel2,
9030612E09Rik, Pfn1, Afg3l1, Pced1a, Tnfrsf13b, Pigc, Ankrd52, St18, Tomm7, Nhlrc2, Ar, Tmtc2, Sptb, Lypd6, Sec24a, Arx, Cxcl2, Akt2, Gstp2, Sgk3, Acad12, Id2, Khdc4, Actn4, Ip6k1,
Lyl1, Chd9, Zswim4, Cfap44, Rcn1, Or10g1b, Me3, Plxna1, Gm9961, Cln6, Mboat7, Ppp3cb, Mybbp1a, Kit, Bcan, Mfsd2a, Fbp1, Spag5, Lrrc30, Slc17a7, Hs1bp3, Stard4, Zfp248, Atrx, Myl12a,
Zfp30, Pcbp2, Gm10941, Urb2, Hikeshi, Slc27a6, Abhd8, Ampd3, Zmym5, Fastkd3, Abcc6, Lsm1, Mrgbp, Prkar1a, H2ac11, Efna1, Scyl2, Inf2, Tmem116, Rps9, Mmp9, Pik3r5, Sult6b2, Dbn1, Pdzd9,
Dcaf7, St7l, Prox1, B4galt6, Zfp12, Rbm4b, Ttc19, Rcc1, Trav7-1, Tctn3, Ptpa, Thbs3, Lpar5, Smim13, Sv2c, Ssc5d, Cgas, Pgf, Dock2, Ntaq1, Shmt1, Lpin2, Med9, Pus7, Cyhr1,
Gm21981, Ube2d1, Tmem242, Pop5, Nme2, Cd33, Hcar1, Meiob, Srp68, Garre1, Pdgfa, Tmem127, Svip, Pwwp3b, Calr3, Erh, Shb, Usp54, Tfip11, Zfp418, Nr2f1, Snrpd3, Fam47e, Manf, Gphn,
Pnp2, Cdc25c, Zfr2, Zfhx4, Oard1, Vcpip1, Thoc7, Ldah, Antxr2, Tspan15, Spcs1, Smim15, Zdhhc9, Pierce2, Lrrc8c, P2ry10, Dnase2a, Lsm11, Rbbp4, Pigb, Ifit3b, Uqcc3, Acyp1, Zfp963, Kif2a,
Rbm15b, Wif1, Dcaf17, Rab38, Ect2, Mb21d2, Ptcd2, Srl, Dync1i2, Ttc33, Mtif3, Zfp106, Ddb2, Snrnp35, Hgsnat, Casp3, Sack1f, Scaf1, Thtpa, Tada2b, Cacna1s, Cacna1b, Zbtb35, Grifin, Dgke,
Tmem219, Tiam1, S100a3, Ankrd29, Afp, Snrpn, Atp2a2, Gatm, Taf1b, Fv1, Bmp8a, Nanos3, Tspan3, Igf1r, Lcn2, Bbc3, Tmem50b, Pgm2, Hycc2, Polr3gl, Atp8b2, Kctd9, Abhd3, Sidt1, Nxph4,
Snupn, Lsm3, Csnk2a2, Nmbr, Snx32, Dbi, Nbr1, Plekhh1, Neil2, Traf3ip2, 1700069L16Rik, Tspan5, Shc4, Ppm1m, Tmem123, Pdzd8, Neb, Bloc1s6, Tmem231, Pik3r4, Nle1, Trav14-3, Morf4l2, Mterf4, Scml4,
Nek9, Slc7a7, Mmp14, Ten1, Slc25a15, Dctn2, Slco2b1, Me2, Asb13, Slu7, S100b, Bbs10, Itsn2, Atic, Tnik, Spef1l, Atp6v0a2, Zfp935, Htra1, Ccdc87, Ggt1, Ctdspl, Hectd4, Serpinb7, Acad10,
Atp8b5, Slc25a26, Cpt1a, Nfic, Srcap, Itch, Ncapg, Wdr47, Zfp27, Gprin3, Mdh1, Rsph9, Nop14, Lin54, Smg7, Slc2a1, Pcmtd1, Ccar1, Gar1, Stambp, Sfmbt2, Timm29, Kif3a, Smim26, Slc2a4,
Kdm1b, Tspyl2, Ndor1, Sit1, Nlrp3, Akr1c14, Trp53, Wiz, Mak16, Lipt2, Tmem41b, Gjc2, Fam91a1, Syt13, Fndc3a, Cass4, Cdc20, Wipf1, Rps26, Tipin, Nxt1, Tgfbr1, Zdhhc24, Hpgds, Mamld1,
Cped1, Ppp1r10, Arid4a, Zdhhc16, Ccdc97, Dlst, Mrfap1, Mphosph8, Paxbp1, Ech1, Atp6ap2, Araf, Fbxl15, Ranbp6, Slc20a1, Heca, Ciart, Inhca, Dpy19l1, Ssc4d, Cdc14b, Dctn5, Rnf145, Pik3ip1, Ccdc28b,
Idh3g, Gnl2, Eef1b2, Runx2, Rad1, Lrrc51, Mvk, Gtpbp10, Gm3739, Dlc1, Dhx35, Il6st, B4galnt4, Atp1b2, Zfp358, Bud23, Tshz1, Irf2bpl, Glb1l, Btk, Tmtc4, Inip, Dut, Pomgnt1, 1700113H08Rik,
Nanp, Cd180, Tmub2, Vangl1, Wtip, Krr1, Wdr41, Muc1, Cox17, Larp7, Tafa3, Gm20695, Tex2, Ifi47, Snx12, Bcl2l11, Ska3, Nr1d2, Atp9b, Arhgap21, Insig2, Gdpd5, Mgat4b, Nptn, Tln1,
Ptk2b, 2610028H24Rik, Arl5c, Prelid2, Gfm2, Asap2, Rxra, Poll, Il4ra, Aaas, Hnrnpl, Tcf15, Slc33a2, Ndufv2, Pcyt1a, Tra2a, Mrpl44, Ephb4, Txn2, Yif1b, Bola2, Fancc, Npat, Hlf, Mitd1,
Glipr1l1, Trav9-2, Snx27, Ganc, Gpc4, Zfyve28, Pdcd6ip, Fras1, Tnfrsf19, Pitpnm1, Elovl3, Trim7, Gm28042, Insl3, Pgpep1l, H2ac12, Sdhaf3, Capn3, Cdk10, Mcm2, Ndufaf8, Ccdc71, Irak2, Fam120c, H2ac8,
Bltp3b, Slc12a9, Kctd6, Agl, Gm12830, Hsd11b1, Kpnb1, Osbpl3, Slc17a8, Zfp747, Hs6st1, Nox1, Slc4a11, Coil, Cd48, Dync2i1, Cnnm4, Kdr, Nubp1, Fam216a, Zwilch, Ptms, Gm27021, Rtkn2, Mtmr9,
Grid2ip, Zfp112, Lypd9, Qprt, Kdelr2, Hepacam2, Nfatc3, Trappc5, Wdr74, Dynll2, Atf3, Ca5a, Slc52a2, Mnt, Derl2, Sulf1, Sptlc1, Prrg4, Pram1, Alox5ap, Map3k7, Sned1, Lrrc1, Or10aa1, Zfp60,
Ets2, Slc35e3, Arhgdig, Mzt1, Elk3, Gm20503, Casz1, Arf2, Trdv2-1, Akain1, Adgra3, Tmem201, Rrm2b, Myo15b, Upf3b, Ppp2ca, Nmrk1, Mocs3, Spock1, Ormdl3, Gypa, Timm21, Zfp105, Ptgir, Erp44,
Cdca2, Tnfaip8, Vav3, Phc2, Tmx1, Man1a2, Brd8, Tex14, Eri3, Pum2, Ehf, Zfp385c, Cd86, Crisp2, Lias, Tgs1, Edf1, Mbtd1, Arsk, Frmd4b, Trim47, Atp6v0a4, Echs1, Lmf2, Myo7a,
Ipo13, Snx2, Tomt, Srebf1, Armh3, Il10ra, Rnf113a2, Kif15, Eif4ebp1, Ipcef1, Cxcl1, Romo1, Meak7, Eif5a, Arl11, Mrpl10, Arpc1a, Psap, Gtf2h3, Txndc15, Ctdsp2, Dhrs7b, Rbpjl, BC035044, Fech,
Gm10642, Csf1, Samd10, Eef1akmt1, Arhgef11, Galnt9, Tm4sf5, Tecpr1, Piga, Tmem234, Zfp629, Vegfd, Zbtb6, Prdm15, Tmco1, Efna4, Cd300a, Chrna4, H2ac7, Foxred1, Polr1g, Lrrc41, Slc29a3, Atxn2, Xntrpc,
Nsmaf, Golgb1, Mapk9, Pole4, Rasl11a, Aup1, Tdrd5, Tysnd1, Pik3r1, Dazap2, Ufsp1, Cog5, Mif4gd, Foxs1, Lrrc24, Coro2b, 2700049A03Rik, Ttc21a, Cibar2, Tbx20, Dhx29, 4931422A03Rik, Or5a3, Atp5f1c, Fbxo38,
Nlrp1b, Nr2f6, Telo2, Vps52, Gm20390, Mpv17l, Nol12, Mxra8, Xpot, Rhov, Zfp568, Bfsp2, Glt28d2, Gm13547, Strada, Zmat2, Trgv2, Pigl, Prkcsh, Crip2, Mok, Tbck, Borcs8, Wnt1, Nuf2,
Vapa, Fhl1, Apol6, Trav8n-2, Smchd1, Rwdd3, Rab13, Asphd1, Arrb1, Taf11, Pde4d, Zfp738, Cimip5, Hrh1, Ei24, Jakmip1, Aimp1, Nmt2, Dym, Tarm1, Fam229b, Ddrgk1, Map1lc3a, A930003A15Rik, Srsf3,
Ppil1, Atp8b1, Gfap, Ppara, Phka1, Edem1, Chst11, Mrpl35, Trim45, Tmem126b, Nbl1, Ier5, Ubqln4, Bhlhb9, Natd1, Cct2, Rsad2, Ccdc47, Arrdc4, Elmo2, Siglecl2, Ung, Snx20, Zfand1, Trat1,
Ints7, Arl6ip1, Slc5a11, Usp25, Sgtb, Larp1, Tap1, Plpp5, Parvb, Tent5a, Rps6kb2, Prrg1, 6820408C15Rik, Nat9, Mlh3, Cd164, Pax6, Banp, Abcd2, Sox11, Oxa1l, Ppif, Vsig8, Ppib, Zfp970,
Bmpr1a, Zbtb38, Cfl2, Lamb2, Ercc5, Mfng, Atp6v1h, Cds2, Tlr1, Ccdc17, Vim, Ect2l, Emid1, B3gnt9, Cyb5rl, Vti1b, Zfp943, Rab40c, Pip4p1, Lrrn2, Zdhhc19, Bahcc1, Arpin, Slc35f5, Ccl2,
Trim37, Eef1akmt4, Zdhhc3, Kmo, Rgs9bp, H2bc14, Ubr2, Cd36, Ppp4r3a, Trim30d, Lmtk2, Pcyox1l, Sun2, Zfp81, Tpra1, Tgds, Adss2, Lrch4, H2-T23, Pias2, Exo5, Ugt1a6b, Apc, Rab7b, Pkn3,
Xkr6, Esyt1, Vdac1, Gtpbp2, Zbtb44, Alkbh8, Ro60, Adh5, Aktip, Cwf19l1, Zxdc, Hmx2, Eloc, Tmem60, Mindy4, Pou4f1, Zfp26, Rpl28, Ugt1a6a, Dcaf5, Tmem9b, Thada, Sipa1l2, Ift27, Spast,
Slc35h1, Slc7a8, P3h1, Tnip2, Zfp595, Zc3h11a, Cuedc2, Cabp7, Pank4, Cyp2u1, Snrpf, Fhl4, Fbxo22, Igsf5, Cyth3, Map2k6, Bcl2l12, Nsmce1, Ncoa6, Lrrc58, Usp46, Cdpf1, Zfp865, Tma16, Msrb3,
Selenom, Trdj1, Cdc42bpg, Glis1, Tmem8b, Dsc2, Zbtb22, Farsa, Zfp457, Stn1, Vps51, Pop1, Ndrg2, Cyp20a1, Lax1, Recql5, Zfp39, Ttc21b, Map4k3, Fblim1, Psmb3, Tmem170b, Gfra1, Mrps23, Ndufc2,
Flot1, Tbcb, Lamc1, Mest, Mzf1, B3galt5, Ints13, Dennd10, Kif5c, Rab34, Inpp1, Garem1, Opa3, Wdr43, Dlec1, Myl9, Arhgdia, Usp14, Gba2, Luc7l, Zc3h12d, Cldn23, Mrps15, Slfn1, Slc4a3,
Mrps6, Ak5, Rbmx, Pmpcb, Scml2, Gdf7, Ttc9, Igsf11, Sbno1, Ttc39a, Rtl3, Dner, Serpini1, Nuggc, Kmt2d, Gna14, Scarb2, Rad51b, Dnai3, Trem1, Fitm2, Rassf3, Prr12, Sema3c, Pclaf,
Mmut, Arpc3, Rtp4, Siah1a, Man1a, Zkscan16, Pla2g15, Ptger4, Kcnmb4, Rps8, Rtraf, Tex30, Rab1b, Litaf, Spaca9, Itgb1bp2, Foxd2, Slc26a6, Slain1, Gapvd1, Rbm6, Abhd14a, Mmp19, Gbp9, Spin4,
Fam168b, Zbtb14, Zfp62, Kmt5b, Ppp2r5d, Gchfr, Srf, 6330409D20Rik, Ciao2b, Trav6-7-dv9, Cep350, Tbc1d10b, B4gat1, Mex3c, Trpm8, Fam219a, Gmeb1, Vstm2l, Mrpl11, Hnrnpc, Alg8, Txnrd1, Gtf2ird2, Hectd3, Glp1r,
D2hgdh, Aph1b, Tstd2, Cd109, Ift56, Mink1, Atrnl1, Ccni, Cdh2, Trpm2, Pdk1, Rpl34, Gzmk, Hrk, Tmem245, Gfra2, Lasp1, Fcgbp, Gpn3, Slc9a1, Ccdc174, Klra3, Slc28a2, Vamp4, Zmat5,
Iah1, Lpar4, Gsx1, Slc49a3, Sarnp, Txndc17, Ddx49, Twf1, Gatad2b, Snx21, Gpc3, Gpr19, Pip4k2c, Icam1, Golph3, Appl2, Slc30a3, Usp31, Atp2a3, Atg7, Rgcc, Alg12, Gas2l1, Arap1, Gadd45b,
Ap2b1, Zfp2, Padi3, Vat1, Rpl13a, Mak, Asah1, Homez, Tmem167, Myl6b, Rps24, Trav2, Birc2, Taf6, Rcbtb1, Gstz1, Wdhd1, Tmem52, Ankrd28, Leo1, Cyp21a1, Zeb2, Rab6a, Rab6b, Alas1,
Rars1, Angpt1, Gtf3c1, Naa12, Siral2, Actrt3, Zrsr2-ps1, Wdr73, Galnt11, Fer1l4, Zbtb49, Ccl22, Dtd1, Atp6v1c1, Tmem129, Hnrnpk, Arglu1, Bacc1, Dtna, Efcab9, Cops2, Spindoc, Bloc1s1, Fbf1, Sult2b1,
Kctd12b, Mms22l, Adamts5, Smad3, Gmpr, Pten, Slamf6, Mvb12a, Tmem168, Thap1, Mfsd1, Apol10b, Phb1, Wdr70, Nat10, Tmem271rt, Pheta2, Ankrd60, Gabpa, Maea, Zhx2, Jph3, Rnasek, Havcr2, Myb,
Gm13275, Galnt18, Ranbp17, H1f1, Elp3, Wdr81, Extl2, Rrp7a, Pars2, Eogt, Mmp1a, Faah, Cops7a, Fam89b, Zfp277, Cwc25, Hnrnpf, Btg2, Fbxo44, Taldo1, Poc1a, Rcor2, Trappc12, Grik3, Xab2,
Zfp605, Lss, Lamtor1, Eif3l, Mcrip1, Gm10699, Cnot6l, Dapk3, Pbxip1, Ino80, Abtb2, Mamstr, Map2, Ogfod1, Disp2, Ankrd16, Slc10a6, Ergic3, Aif1l, Vnn3, Triobp, Wdsub1, Nt5dc3, Pin1, Emc4,
C2cd2l, Serinc3, Or6c2b, Spns2, Mapkap1, Evx2, Prl8a9, Drosha, Kctd11, Sema5a, Slc32a1, Wnt5b, Plek, Asb10, Uri1, Rptor, Ftdc1, Ankrd34b, Kif1c, Mks1, Clec4n, B2m, Utp18, Prag1, Hif3a,
Nrxn2, Cyp4f17, Cep95, Kcnh1, Whr1, Sla, Azin1, Plpp7, Cyp4f13, Pacsin3, Tasor, Trib3, Exosc5, Rras, Eif1a, Gm13278, Drd1, Spsb3, Ppm1k, Klhl32, Rnf14, Limch1, Nfe2l2, Hook2, Zbtb1,
Tmcc1, Pde7a, Fnip2, Jmy, Ddx51, Rab25, Ptpn21, Abca7, Cyp2w1, Usp30, Tpgs2, Dock6, Traj41, Cybrd1, Dclre1b, Bach2, Ppp2r3d, Trip11, Armcx2, Ramp2, Nhp2, Selenos, Dyrk2, Babam2, Cox5b,
Crybb2, Smim24, Zfp759, Kcnk5, Plp2, Ikzf2, Gap43, L2hgdh, Slc18a1, Ahcy, Rgs12, Ydjc, Cabcoco1, Atp6v1f, Hells, Evi5l, Klrb1c, Zbbx, Ttll11, Mrpl46, Gtf2a1, Pid1, Lysmd4, Tppp3, Ccdc42,
A530084C06Rik, Pde1b, Cnr2, Tpm3, Apba1, Tagap1, Phf23, Zfp146, Spata2, Wfdc10, Coq3, Phb2, Pole2, Ccdc170, Clk4, Bptf, Ccp110, Lrp6, Eif4g3, Spred2, Sae1, Or52n4, Jade1, Ppp1r37, Icosl,
Fcmr, Cnn2, Pibf1, Atp5mj, Cap2, Bbs12, Nlk, Cpm, Hira, Gpr157, Stk4, Ano6, Gpatch2l, Fbxo32, Snhg16, Mfsd2b, Tusc3, Topbp1, Tmeff2, Ddx59, Cdr1, Mrpl17, Spop, Rce1, Zfp960,
Slc25a25, Osgepl1, Rheb, E2f2, Golm2, Dnhd1, Tada2a, Pfkfb1, Camkk2, Rnf122, Uqcrfs1, Rusc1, Dgki, Matk, Arhgef39, Adap1, Fes, Pdgfc, Kdm4b, Commd5, Eif1, Med8, Arl4d, Wdr93, Sgta,
Gdi2, Stag2, Xpr1, Reep2, Rab3ip, Fbxw11, Cdk2, Ccdc148, Ndnf, Schip1, Calm1, Cd96, Galnt1, Pbx1, Ywhah, Tedc2, Aldh1a2, Nnt, Peg12, Ubald2, Niban1, Pgrmc2, Lsm2, Polq, Dcaf4,
Dph3, Ptgfrn, Cep68, Cfap97d2, Med7, Ano7, Chit1, Bend4, Supv3l1, Ccnt2, Ap1s2, Sumf2, Slc25a16, Rab22a, Lifr, Slc39a8, Ttc8, Gpx1, Mapk11, Eed, Cdkn1c, Amd1, Zfp189, Kcnn2, Cep135,
Ptpn23, Kcnd3, St3gal4, Gramd4, H2-T13, Stx12, Pkdrej, Baz1a, Neurl4, Rft1, Mlycd, Slc60a1, Bod1, Ly6g5b, Pmaip1, Caskin1, Ube2g2, Dnajc25, Psmd12, Zc3h7a, Col9a3, Padi4, Ccsap, Cx3cl1, Abhd14b,
Fam131a, Pcgf2, Parp8, Gpcpd1, Tex261, Ap3s1, Cfap100, Fam98c, Clhc1, Hadh, Adora2b, Plekhg3, Ifna1, Abt1, Vasn, Gpx4, Cstf1, Cpsf6, Mrpl27, Cdc6, 6030452D12Rik, Atmin, Smarcb1, Morn3, Calr,
Map7, Dusp14, Adamts15, Adam2, Entr1, Vasp, Mcoln3, Ralgps2, Tmem181a, Sf3b4, Vps33b, Tmtc3, Lpin1, Garem2, Cse1l, Gtf2f1, Trim71, Snapc4, Camta1, Fancf, Las1l, Tsc2, Dmac1, Ms4a4b, Akirin2,
Ska2, Rtl8b, Serpina3g, Pex10, Sh3rf1, Cpne1, Gdap1, Shisa4, Slc25a19, Dnal1, Hoxb4, Cebpb, Naa10, Ms4a4a, Cmtr1, Pofut1, Epc2, Creb1, F8, Rab12, Cramp1, Ptpra, Ss18l1, Macf1, Med25,
Ankef1, Pdlim1, Dennd2a, Ppm1l, Elmo3, Mmp17, Chst7, Memo1, Lins1, Atp2b1, Mtnd2, Dusp16, Ddc, Pds5b, Znrf1, Jak3, Mdm2, Eif3a, Hdac7, Zfp28, Klhl35, Lrig2, Arsb, Pgs1, Ccnjl,
Fundc1, Six1, Wdr83os, Etv4, Vps8, Hexim1, Fcsk, Tlr3, Wnt4, Donson, Gm20431, Ndufc1, Gnpda1, Srek1ip1, Lzts3, Aqp1, Cenpt, Smpd5, Apobr, Itga8, Unkl, Nutf2, Fbxl4, Ap3b1, Gsk3a,
Nsl1, Gad1, Fam53a, Tnfrsf13c, Agbl2, Adgrg1, Asic1, Pkn1, Bccip, Zfp830, Sesn2, Psmg1, Tjap1, Atp6v1g1, Tlr4, Gatd3a, Tor2a, Col1a2, Hspbp1, R3hdm4, Zfp644, Ppp4r3b, Zfp521, Ppp2r3c, Pus10,
Trip4, Ano8, Card10, Mtres1, Agap1, Epas1, Mterf1b, Ak9, Dennd2c, Btaf1, Xdh, Coq10b, Coq6, Tuba1c, Pld2, Tbata, Vdac3, Ccin, Zfp712, Hmgn2, Trappc13, Hsdl1, Tnfaip8l2, Dnajb6, Gins3,
Cpa2, Ttc1, Ddx39b, Myo6, Serf1, Cops6, Usp13, Tvp23a, Apol7a, Mgl2, Ppp2r1b, Crb1, Trim46, Chst3, Ttc34, Tyms, Galnt3, Sec24c, Pkdcc, Slc9a2, Hps1, Epb41l4a, Ldhb, Fads6, Trav7n-4,
Atp1a1, Pbld1, 1110004F10Rik, Cyp51, Jpt2, Hacl2, Slco3a1, Atg3, Myo19, Qpct, Slc50a1, Tmed1, Adam15, Dnajb13, Rnf216, Fhip1b, Tafa2, Gosr1, Dnajc19, Crtc2, Casq1, Qtman, Pcdh17, Lrpprc, Mycbp2,
Cdo1, Ptprn2, Ehd4, Pinlyp, Zfp688, Stx2, Knop1, Kash5, Apbb1, Rasa3, Ctnna1, Hspa8, Mxd1, Cd81, Ccdc43, Cpsf7, Susd4, Spmap2l, Plcb2, Rgp1, Tpd52, Nadk, Slc30a1, Aggf1, Gm9955,
Ndufb4, Tstd3, Efhd2, Cpa6, Mrpl15, Ccdc146, Alox12e, Nucb2, Plxnb1, Kcnj11, Slc25a28, Prpf3, Cox16, Dram1, Atad1, Pfdn4, Stra6, Glrx5, Rgs14, Rmi2, Aebp1, M1ap, Pigs, Perp, Chn2,
Tbc1d31, Ccnc, Eif3b, Myadm, Ncbp2, Fan1, Rps13, Dctpp1, Plekhf1, Stx16, Nup43, Tapt1, Bbs1, Ldlr, Cenpk, Ssr4, Cnpy1, Ptpre, Ca10, Lhfpl2, Gpat2, Traf7, Acaa1a, Dhrs1, Pcsk2,
Trbv16, Ccdc14, Vmn1r4, Rxylt1, Fam13b, Cav1, Opn3, Cox7a2, Zfp882, Ttc9c, Gm10720, Polr2d, Megf6, Phc3, Ntng1, H2-T22, Atxn10, Zfp975, Cep131, Papolg, Pdgfrb, Eif6, Acin1, Thoc2, Ccdc167,
Cers6, Asap1, Abca5, Fyco1, Gm49486, Rap1gap, Sik2, Fabp12, Stard5, Sod2, Ctsd, Ptdss2, Ahcyl2, Mybl2, Gpr27, Bambi, Actr1a, Kif20a, Prr5l, Psmf1, Vps41, Ncoa4, Zfc3h1, Epm2aip1, Epha2

Transcription factor: Hdac2 (histone deacetylase 2)
